# BIOCARTA_S1P_PATHWAY

Organism: Rattus norvegicus
Source: MSigDB C2, Enrichment Map gene sets
Note: members projected from human orthologs

Genes (8):
Hmgcs1 Ldlr Lima1 Mbtps1 Mbtps2 Scap Srebf1 Srebf2
